Relations of Homo sapiens NAA60 in curated interaction databases, through Pathway Commons

NAA60 interacts with APEX1 (BioGRID) [PMID 28986522]; CASP6 (IntAct) [PMID 32814053]; LAMP2 (IntAct) [PMID 32814053]; MEOX2 (BioGRID) [PMID 32296183]; PLEKHN1 (IntAct) [PMID 29433439]; PRPF40A (IntAct) [PMID 32814053]; RIGI (BioGRID) [PMID 32513696]; SH3GLB1 (IntAct) [PMID 32814053].